Organism: Canis lupus familiaris
Source: Gene Ontology annotations
Aspect: biological process
Further genes annotated only to more specific terms: 1578
Evidence codes: ISS sequence or structural similarity

Genes annotated directly (1):
- MTPN (myotrophin): involved in, ISS

GO term: positive regulation of macromolecule biosynthetic process
Any process that increases the rate, frequency or extent of the chemical reactions and pathways resulting in the formation of a macromolecule, any molecule of high relative molecular mass, the structure of which essentially comprises the multiple repetition of units derived, actually or conceptually, from molecules of low relative molecular mass.
Identifier: GO:0010557
Parent terms: is a positive regulation of biosynthetic process; is a regulation of macromolecule biosynthetic process; is a positive regulation of macromolecule metabolic process
Regulates: positively regulates macromolecule biosynthetic process
Child terms with annotated genes: positive regulation of glycoprotein biosynthetic process (5); positive regulation of gene expression (621); positive regulation of MHC class I biosynthetic process (5); positive regulation of MHC class II biosynthetic process (6); positive regulation of glycogen biosynthetic process (9); positive regulation of hemoglobin biosynthetic process (2); positive regulation of hyaluronan biosynthetic process (2); positive regulation of RNA biosynthetic process (1116); positive regulation of DNA biosynthetic process (6)
